GO term: striated muscle tissue development
Species: Gallus gallus
Database: Gene Ontology annotations
Description: The process whose specific outcome is the progression of a striated muscle over time, from its formation to the mature structure. Striated muscle contain fibers that are divided by transverse bands into striations, and cardiac and skeletal muscle are types of striated muscle. Skeletal muscle myoblasts fuse to form myotubes and eventually multinucleated muscle fibers. The fusion of cardiac cells is very rare and can only form binucleate cells.
Identifier: GO:0014706
Parent terms: is a muscle tissue development
Child terms with annotated genes: pulmonary myocardium development (1); skeletal muscle tissue development (38); cardiac muscle tissue development (66)
Aspect: biological process
Evidence codes: IBA biological aspect of ancestor

Genes annotated directly (1):
- PGM5 (phosphoglucomutase 5): involved in, IBA

Further genes annotated to more specific terms (102):
A0A8V0ZUU8, A0A8V1A7R6, ACTA1, ACTN1, ACTN2, ALPK2, ALPK3, AMBRA1, ANKRD1, ASB2, ATVR1, BBS5, BMP10, BMP2, BMP4, BMP5, BMP7, BMPR1A, BVES, CCNT2, CFLAR, CHRNA1, CHRND, CNTNAP1, CSRP3,
DLL1, DLL4, DMD, DSG2, DSP, FHL2, FHOD3, FOXP2, GATA6, GREM1, HAND1, ISL1, KLHL40, LEMD2, LMOD3, LRP2, MAML1, MED1, MEGF10, MSC, MSTN, MUSTN1, MYBPC3, MYBPHL, MYF5,
MYF6, MYH11, MYH7, MYL2, MYL3, MYLK, MYLK2, MYLK3, MYLPF, MYOCD, MYOD1, MYOG, MYORG, MYORGL, MYOZ1, MYOZ2, NDUFV2, NEB, NEBL, NKX2-5, NOG, NOTCH1, NRAP, NRG1, OBSCN,
P29616, PAX7, PDGFRB, PKP2, POU4F1, PRICKLE1, PROX1, RBPJ, S1PR1, SELENON, SEMA3C, SGCZ, SIK1, SIX5, SVIL, TBX18, TBX20, TBX3, TBX5, TCAP, TCF21, TGFB2, TNNT2, VPS54, ZFPM1,
ZFPM2, ZIC3
